PD132204
Homo sapiens, Probes & Drugs

Targets (12):
- ALDH1A1 (aldehyde dehydrogenase 1 family member A1): biochemical pActivity 5.15
- CYP1A2 (cytochrome P450 family 1 subfamily A member 2): biochemical pActivity 7.8
- CYP3A4 (cytochrome P450 family 3 subfamily A member 4): biochemical pActivity 6.5
- HSD17B10 (hydroxysteroid 17-beta dehydrogenase 10): biochemical pActivity 4.5
- KMT2A (lysine methyltransferase 2A): biochemical pActivity 4.4
- LEF: biochemical pActivity 4.6
- MAPK1 (mitogen-activated protein kinase 1): biochemical pActivity 4.6
- MAPT (microtubule associated protein tau): biochemical pActivity 4.45
- MEN1 (menin 1): biochemical pActivity 4.4
- RORC (RAR related orphan receptor C): biochemical pActivity 4.78
- TP53 (tumor protein p53): biochemical pActivity 4.5
- TSHR (thyroid stimulating hormone receptor): biochemical pActivity 4.5
